large ribosomal subunit rRNA binding
Saccharomyces cerevisiae S288C, Gene Ontology annotations

Binding to large ribosomal subunit RNA (LSU rRNA), a constituent of the large ribosomal subunit. In S. cerevisiae, this is the 25S rRNA.

Identifier: GO:0070180
Synonyms: 25S rRNA binding; LSU rRNA binding
Parent terms: is a rRNA binding
Child terms with annotated genes: mitochondrial ribosomal large subunit rRNA binding (1)
Aspect: molecular function
Evidence codes: IBA biological aspect of ancestor; IDA direct assay; ISA sequence alignment; NAS non-traceable author statement

Genes annotated directly (10):
- CIC1 (Cic1p): enables, IDA PMID:21811236
- ERB1 (ribosome biogenesis protein ERB1): enables, IDA PMID:21811236; IBA
- MRT4 (ribosome assembly factor MRT4): enables, ISA PMID:19346338
- NMD3 (ribosome-binding protein NMD3): enables, IDA PMID:24240281
- NOG2 (putative GTPase NOG2): enables, IDA PMID:24240281
- NOP4 (mRNA-binding ribosome biosynthesis protein NOP4): enables, IDA PMID:21811236
- NOP7 (mRNA-binding ribosome synthesis protein NOP7): enables, IDA PMID:21811236; IBA
- PUF6 (Puf6p): enables, IDA PMID:34349113
- RPP0 (60S ribosomal protein uL10 RPP0): enables, IDA PMID:16164560; IBA
- SDO1 (guanine nucleotide exchange factor SDO1): enables, IDA PMID:19350533

Genes annotated directly: enables, IBA (6):
RPL12B, MRPL19, MRPL38, RPL12A, RPL23B, RPL23A

Complexes and other annotated entities (1):
- NOP8 60s ribosome pre-assembly complex: enables, NAS PMID:17145778

Further genes annotated to more specific terms (1):
MRH4
